competitive fitness: decreased (part 15 of 27)
Saccharomyces cerevisiae S288C, Saccharomyces Genome Database phenotype annotations

The ability of a mutant strain to grow or survive under conditions of direct competition with wild type or other mutants.

Child terms with annotated genes: competitive fitness: decreased (ethanol) (1102); competitive fitness: decreased (nystatin) (126); competitive fitness: decreased (sodium chloride) (94); competitive fitness: decreased (galactose) (20); competitive fitness: decreased (glucitol) (15)

Genes whose perturbation gives this phenotype, continued:
- PHD1: overexpression, competitive growth, decreased abundance within the barFLEX overexpression collection arrayed after 20 generations of poo PMID:23050238
- PHM6: null, systematic mutation set, synthetic medium (minimal +his/leu/ura medium) PMID:12140549; null, homozygous diploid, competitive growth, YPD, Relative fitness score: 0.969 PMID:15716499; null, homozygous diploid, competitive growth, YPD (16 h) PMID:16738548; 1 more
- PHM7: null, competitive growth, minimal medium, Relative fitness score: 0.999 PMID:18622397
- PHO13: null, homozygous diploid, competitive growth, rich medium (YPD) w/6% ethanol (ETH) PMID:23103169
- PHO2: null, homozygous diploid, competitive growth, YPD, Relative fitness score: 0.854 PMID:15716499; null, homozygous diploid, competitive growth, YPD PMID:23103169; null, homozygous diploid, competitive growth, glycerol medium (YPG) PMID:23103169; 3 more
- PHO23: null, homozygous diploid, competitive growth, YPD, Relative fitness score: 0.962 PMID:15716499; null, competitive growth, minimal medium, Relative fitness score: 0.93 PMID:18622397; null, homozygous diploid, competitive growth, YPD PMID:23103169; 3 more
- PHO3: null, competitive growth, minimal medium, Relative fitness score: 0.987 PMID:18622397; null, homozygous diploid, competitive growth, synthetic oak exudate medium (OAK) PMID:23103169
- PHO4: null, systematic mutation set, alkaline conditions (pH 8) PMID:12140549; null, homozygous diploid, competitive growth, glycerol medium (YPG) PMID:23103169
- PHO5: null, competitive growth, minimal medium, Relative fitness score: 0.671 PMID:18622397
- PHO8: null, competitive growth, minimal medium, Relative fitness score: 0.994 PMID:18622397
- PHO80: null, homozygous diploid, competitive growth, YPD, Relative fitness score: 0.924 PMID:15716499; null, homozygous diploid, competitive growth, YPD (16 h) PMID:16738548; null, competitive growth, minimal medium, Relative fitness score: 0.751 PMID:18622397; 4 more
- PHO81: null, homozygous diploid, competitive growth, YPD, Relative fitness score: 0.955 PMID:15716499; null, homozygous diploid, competitive growth, YPD PMID:23103169; null, homozygous diploid, competitive growth, rich medium (YPD) w/6% ethanol (ETH) PMID:23103169; 1 more
- PHO84: null, systematic mutation set, alkaline conditions (pH 8) PMID:12140549; null, competitive growth, minimal medium, Relative fitness score: 0.994 PMID:18622397; null, homozygous diploid, competitive growth, glycerol medium (YPG) PMID:23103169
- PHO85: null, homozygous diploid, competitive growth, YPD, Relative fitness score: 0.932 PMID:15716499; null, homozygous diploid, competitive growth, YPD PMID:23103169; null, homozygous diploid, competitive growth, glycerol medium (YPG) PMID:23103169; 3 more
- PHO86: null, systematic mutation set, alkaline conditions (pH 8) PMID:12140549; null, homozygous diploid, competitive growth, YPD, Relative fitness score: 0.89 PMID:15716499; null, competitive growth, minimal medium, Relative fitness score: 0.798 PMID:18622397; 4 more
- PHO87: null, competitive growth, minimal medium, Relative fitness score: 0.991 PMID:18622397
- PHO89: null, homozygous diploid, competitive growth, synthetic oak exudate medium (OAK) PMID:23103169
- PHO90: null, competitive growth, minimal medium, Relative fitness score: 0.974 PMID:18622397; overexpression, competitive growth, decreased abundance within the barFLEX overexpression collection arrayed after 20 generations of poo PMID:23050238
- PHO91: null, competitive growth, minimal medium, Relative fitness score: 0.987 PMID:18622397
- PHR1: null, homozygous diploid, competitive growth, synthetic oak exudate medium (OAK) PMID:23103169
- PHS1: reduction of function, competitive growth, minimal medium, Relative fitness score: 0.996 PMID:18622397
- PIB1: null, competitive growth, minimal medium, Relative fitness score: 0.995 PMID:18622397
- PIB2: null, competitive growth, minimal medium, Relative fitness score: 0.976 PMID:18622397; overexpression, competitive growth, decreased abundance within the barFLEX overexpression collection arrayed after 20 generations of poo PMID:23050238
- PIC2: null, homozygous diploid, competitive growth, synthetic complete medium (SC) PMID:23103169
- PIF1: null, homozygous diploid, competitive growth, YPD, Relative fitness score: 0.768 PMID:15716499; null, homozygous diploid, competitive growth, YPD (16 h) PMID:16738548; null, homozygous diploid, competitive growth, YPD PMID:23103169; 4 more
- PIG1: null, competitive growth, minimal medium, Relative fitness score: 0.992 PMID:18622397
- PIH1 (Pih1p): null, homozygous diploid, competitive growth, YPD, Relative fitness score: 0.836 PMID:15716499; null, homozygous diploid, competitive growth, YPD (16 h) PMID:16738548; null, competitive growth, minimal medium, Relative fitness score: 0.815 PMID:18622397; 5 more
- PIL1 (lipid-binding protein PIL1): null, competitive growth, minimal medium, Relative fitness score: 0.968 PMID:18622397; null, homozygous diploid, competitive growth, YPD PMID:23103169; null, homozygous diploid, competitive growth, glycerol medium (YPG) PMID:23103169; 2 more
- PIM1: null, homozygous diploid, competitive growth, YPD PMID:23103169; null, homozygous diploid, competitive growth, rich medium (YPD) w/6% ethanol (ETH) PMID:23103169; null, homozygous diploid, competitive growth, synthetic oak exudate medium (OAK) PMID:23103169
- PIN2: null, homozygous diploid, competitive growth, YPD (16 h) PMID:16738548
- PIN4: null, competitive growth, minimal medium, Relative fitness score: 0.87 PMID:18622397; null, homozygous diploid, competitive growth, YPD PMID:23103169; null, homozygous diploid, competitive growth, rich medium (YPD) w/6% ethanol (ETH) PMID:23103169; 1 more
- PIR5: null, competitive growth, minimal medium, Relative fitness score: 0.952 PMID:18622397
- PIS1: reduction of function, competitive growth, minimal medium, Relative fitness score: 0.984 PMID:18622397
- PKC1 (protein kinase C): overexpression, competitive growth, decreased abundance within the barFLEX overexpression collection arrayed after 20 generations of poo PMID:23050238
- PKH1: null, competitive growth, minimal medium, Relative fitness score: 0.972 PMID:18622397
- PKH2: null, systematic mutation set, synthetic medium (synthetic complete - lys medium) PMID:12140549; null, homozygous diploid, competitive growth, YPD (16 h) PMID:16738548; null, homozygous diploid, competitive growth, glycerol medium (YPG) PMID:23103169; 2 more
- PKH3: null, systematic mutation set, alkaline conditions (pH 8) PMID:12140549; null, homozygous diploid, competitive growth, glycerol medium (YPG) PMID:23103169; null, homozygous diploid, competitive growth, synthetic oak exudate medium (OAK) PMID:23103169
- PKP1: null, competitive growth, minimal medium, Relative fitness score: 0.953 PMID:18622397; null, homozygous diploid, competitive growth, synthetic complete medium (SC) PMID:23103169
- PKP2 (protein kinase PKP2): null, competitive growth, minimal medium, Relative fitness score: 0.992 PMID:18622397; null, homozygous diploid, competitive growth, synthetic complete medium (SC) PMID:23103169
- PKR1: null, systematic mutation set, alkaline conditions (pH 8) PMID:12140549; null, systematic mutation set, synthetic medium (minimal +his/leu/ura medium) PMID:12140549; null, homozygous diploid, competitive growth, YPD, Relative fitness score: 0.883 PMID:15716499; 6 more
- PLB2: null, competitive growth, minimal medium, Relative fitness score: 0.997 PMID:18622397
- PLC1 (phosphatidylinositol phospholipase C): null, homozygous diploid, competitive growth, YPD, Relative fitness score: 0.902 PMID:15716499; null, homozygous diploid, competitive growth, YPD PMID:23103169; null, homozygous diploid, competitive growth, glycerol medium (YPG) PMID:23103169; 3 more
- PLM2: null, competitive growth, minimal medium, Relative fitness score: 0.968 PMID:18622397
- PLP1: null, competitive growth, minimal medium, Relative fitness score: 0.975 PMID:18622397; null, homozygous diploid, competitive growth, synthetic oak exudate medium (OAK) PMID:23103169
- PLP2: reduction of function, competitive growth, minimal medium, Relative fitness score: 0.999 PMID:18622397
- PMA2: null, competitive growth, minimal medium, Relative fitness score: 0.963 PMID:18622397
- PMC1: null, systematic mutation set, alkaline conditions (pH 8) PMID:12140549
- PMD1: null, competitive growth, minimal medium, Relative fitness score: 0.98 PMID:18622397; null, homozygous diploid, competitive growth, YPD PMID:23103169; null, homozygous diploid, competitive growth, glycerol medium (YPG) PMID:23103169; 3 more
- PML1 (Pml1p): null, competitive growth, minimal medium, Relative fitness score: 0.997 PMID:18622397
- PML39: null, competitive growth, minimal medium, Relative fitness score: 0.946 PMID:18622397; null, homozygous diploid, competitive growth, YPD PMID:23103169; null, homozygous diploid, competitive growth, rich medium (YPD) w/6% ethanol (ETH) PMID:23103169
- PMP1: null, competitive growth, minimal medium, Relative fitness score: 0.981 PMID:18622397; null, homozygous diploid, competitive growth, rich medium (YPD) w/6% ethanol (ETH) PMID:23103169; null, homozygous diploid, competitive growth, synthetic oak exudate medium (OAK) PMID:23103169
- PMP2: null, homozygous diploid, competitive growth, synthetic complete medium (SC) PMID:23103169
- PMP3: null, competitive growth, minimal medium, Relative fitness score: 0.612 PMID:18622397; null, homozygous diploid, competitive growth, glycerol medium (YPG) PMID:23103169; null, homozygous diploid, competitive growth, rich medium (YPD) w/6% ethanol (ETH) PMID:23103169; 2 more
- PMR1: null, homozygous diploid, competitive growth, YPD, Relative fitness score: 0.929 PMID:15716499; null, competitive growth, minimal medium, Relative fitness score: 0.8 PMID:18622397; null, competitive growth PMID:21191185; 5 more
- PMS1: null, competitive growth, minimal medium, Relative fitness score: 0.914 PMID:18622397
- PMT1: null, homozygous diploid, competitive growth, YPD (16 h) PMID:16738548; null, competitive growth, minimal medium, Relative fitness score: 0.998 PMID:18622397; null, homozygous diploid, competitive growth, glycerol medium (YPG) PMID:23103169; 2 more
- PMT2: null, homozygous diploid, competitive growth, YPD, Relative fitness score: 0.921 PMID:15716499; null, homozygous diploid, competitive growth, YPD (16 h) PMID:16738548; null, homozygous diploid, competitive growth, YPD PMID:23103169; 4 more
- PMT3: null, competitive growth, minimal medium, Relative fitness score: 0.999 PMID:18622397
- PMT6: null, competitive growth, minimal medium, Relative fitness score: 0.995 PMID:18622397
- PMU1: null, homozygous diploid, competitive growth, synthetic oak exudate medium (OAK) PMID:23103169
- PNC1: null, competitive growth, minimal medium, Relative fitness score: 0.993 PMID:18622397
- PNO1: reduction of function, competitive growth, minimal medium, Relative fitness score: 0.981 PMID:18622397
- PNS1: null, competitive growth, minimal medium, Relative fitness score: 0.982 PMID:18622397
- PNT1 (Pnt1p): null, competitive growth, minimal medium, Relative fitness score: 0.975 PMID:18622397; null, homozygous diploid, competitive growth, glycerol medium (YPG) PMID:23103169
- POA1: null, competitive growth, minimal medium, Relative fitness score: 0.95 PMID:18622397
- POB3: reduction of function, competitive growth, minimal medium, Relative fitness score: 0.995 PMID:18622397
- POC4: null, competitive growth, minimal medium, Relative fitness score: 0.947 PMID:18622397; null, homozygous diploid, competitive growth, YPD PMID:23103169; null, homozygous diploid, competitive growth, glycerol medium (YPG) PMID:23103169; 3 more
- POG1: null, competitive growth, minimal medium, Relative fitness score: 0.987 PMID:18622397
- POL1: reduction of function, competitive growth, minimal medium, Relative fitness score: 0.997 PMID:18622397
- POL2 (DNA polymerase epsilon catalytic subunit): reduction of function, competitive growth, minimal medium, Relative fitness score: 0.989 PMID:18622397
- POL30: reduction of function, competitive growth, minimal medium, Relative fitness score: 0.984 PMID:18622397
- POL32: null, homozygous diploid, competitive growth, YPD, Relative fitness score: 0.905 PMID:15716499; null, homozygous diploid, competitive growth, YPD (16 h) PMID:16738548; null, competitive growth, minimal medium, Relative fitness score: 0.875 PMID:18622397; 5 more
- POL4: null, competitive growth, minimal medium, Relative fitness score: 0.995 PMID:18622397
- POM152: null, competitive growth, minimal medium, Relative fitness score: 0.998 PMID:18622397
- POM34: null, competitive growth, minimal medium, Relative fitness score: 0.993 PMID:18622397; null, homozygous diploid, competitive growth, rich medium (YPD) w/6% ethanol (ETH) PMID:23103169
- POP2: null, homozygous diploid, competitive growth, YPD, Relative fitness score: 0.819 PMID:15716499; null, homozygous diploid, competitive growth, YPD PMID:23103169; null, homozygous diploid, competitive growth, glycerol medium (YPG) PMID:23103169; 3 more
- POP4: reduction of function, competitive growth, minimal medium, Relative fitness score: 0.999 PMID:18622397
- POP5: reduction of function, competitive growth, minimal medium, Relative fitness score: 0.949 PMID:18622397
- POP6: reduction of function, competitive growth, minimal medium, Relative fitness score: 0.995 PMID:18622397
- POP7: reduction of function, competitive growth, minimal medium, Relative fitness score: 0.976 PMID:18622397
- POP8: reduction of function, competitive growth, minimal medium, Relative fitness score: 0.832 PMID:18622397
- POR1: null, homozygous diploid, competitive growth, YPD, Relative fitness score: 0.86 PMID:15716499; null, homozygous diploid, competitive growth, YPD (16 h) PMID:16738548; null, homozygous diploid, competitive growth, YPD PMID:23103169; 4 more
- POS5: null, homozygous diploid, competitive growth, YPD, Relative fitness score: 0.846 PMID:15716499
- POX1: null, competitive growth, minimal medium, Relative fitness score: 0.997 PMID:18622397
- PPA2: null, homozygous diploid, competitive growth, YPD, Relative fitness score: 0.774 PMID:15716499; null, homozygous diploid, competitive growth, YPD (16 h) PMID:16738548; null, homozygous diploid, competitive growth, YPD PMID:23103169; 3 more
- PPE1 (phosphoprotein phosphatase methylesterase 1): null, competitive growth, minimal medium, Relative fitness score: 0.971 PMID:18622397; null, homozygous diploid, competitive growth, glycerol medium (YPG) PMID:23103169
- PPG1: null, homozygous diploid, competitive growth, glycerol medium (YPG) PMID:23103169
- PPH21 (phosphoprotein phosphatase 2A catalytic subunit PPH21): null, systematic mutation set, alkaline conditions (pH 8) PMID:12140549; null, competitive growth, minimal medium, Relative fitness score: 0.908 PMID:18622397; null, homozygous diploid, competitive growth, glycerol medium (YPG) PMID:23103169
- PPH3: null, homozygous diploid, competitive growth, glycerol medium (YPG) PMID:23103169; null, homozygous diploid, competitive growth, synthetic oak exudate medium (OAK) PMID:23103169
- PPM1: null, competitive growth, minimal medium, Relative fitness score: 0.964 PMID:18622397; null, homozygous diploid, competitive growth, YPD PMID:23103169; null, homozygous diploid, competitive growth, glycerol medium (YPG) PMID:23103169; 2 more
- PPM2 (tRNA methyltransferase PPM2): null, competitive growth, minimal medium, Relative fitness score: 0.959 PMID:18622397
- PPN1: null, competitive growth, minimal medium, Relative fitness score: 0.996 PMID:18622397
- PPQ1: null, competitive growth, minimal medium, Relative fitness score: 0.953 PMID:18622397; overexpression, competitive growth, decreased abundance within the barFLEX overexpression collection arrayed after 20 generations of poo PMID:23050238; null, homozygous diploid, competitive growth, glycerol medium (YPG) PMID:23103169; 2 more
- PPR1: null, competitive growth, minimal medium, Relative fitness score: 0.975 PMID:18622397; overexpression, competitive growth, decreased abundance within the barFLEX overexpression collection arrayed after 20 generations of poo PMID:23050238; null, homozygous diploid, competitive growth, YPD PMID:23103169; 4 more
- PPT1: null, competitive growth, minimal medium, Relative fitness score: 0.991 PMID:18622397
- PPT2: null, homozygous diploid, competitive growth, YPD, Relative fitness score: 0.84 PMID:15716499; null, homozygous diploid, competitive growth, YPD (16 h) PMID:16738548; null, homozygous diploid, competitive growth, YPD PMID:23103169; 4 more
- PPZ1: null, competitive growth, minimal medium, Relative fitness score: 0.978 PMID:18622397; overexpression, competitive growth, decreased abundance within the barFLEX overexpression collection arrayed after 20 generations of poo PMID:23050238; null, homozygous diploid, competitive growth, synthetic complete medium (SC) PMID:23103169; 1 more
- PPZ2: overexpression, competitive growth, decreased abundance within the barFLEX overexpression collection arrayed after 20 generations of poo PMID:23050238
- PRB1: null, competitive growth, minimal medium, Relative fitness score: 0.994 PMID:18622397; null, homozygous diploid, competitive growth, synthetic complete medium (SC) PMID:23103169
- PRD1: null, competitive growth, minimal medium, Relative fitness score: 0.977 PMID:18622397; null, homozygous diploid, competitive growth, synthetic oak exudate medium (OAK) PMID:23103169; null, homozygous diploid, competitive growth, conditions that mimic Phase II of a batch fermentation (equi PMID:24040173
- PRE1: reduction of function, competitive growth, minimal medium, Relative fitness score: 0.859 PMID:18622397
- PRE2: reduction of function, competitive growth, minimal medium, Relative fitness score: 0.900 PMID:18622397
- PRE3: reduction of function, competitive growth, minimal medium, Relative fitness score: 0.989 PMID:18622397
- PRE4: reduction of function, competitive growth, minimal medium, Relative fitness score: 0.861 PMID:18622397
- PRE5: reduction of function, competitive growth, minimal medium, Relative fitness score: 0.877 PMID:18622397
- PRE6: reduction of function, competitive growth, minimal medium, Relative fitness score: 0.899 PMID:18622397
- PRE7: reduction of function, competitive growth, minimal medium, Relative fitness score: 0.881 PMID:18622397
- PRE8: reduction of function, competitive growth, minimal medium, Relative fitness score: 0.855 PMID:18622397
- PRE9 (proteasome core particle subunit alpha 3): null, homozygous diploid, competitive growth, YPD, Relative fitness score: 0.947 PMID:15716499; null, homozygous diploid, competitive growth, YPD (16 h) PMID:16738548; null, competitive growth, minimal medium, Relative fitness score: 0.879 PMID:18622397; 5 more
- PRI1: reduction of function, competitive growth, minimal medium, Relative fitness score: 0.847 PMID:18622397
- PRI2: reduction of function, competitive growth, minimal medium, Relative fitness score: 0.999 PMID:18622397
- PRK1: null, competitive growth, minimal medium, Relative fitness score: 0.986 PMID:18622397
- PRM15: null, competitive growth, minimal medium, Relative fitness score: 0.998 PMID:18622397
- PRM3: null, competitive growth, minimal medium, Relative fitness score: 0.875 PMID:18622397
- PRM4: null, systematic mutation set, synthetic medium (minimal +his/leu/ura medium) PMID:12140549; null, competitive growth, minimal medium, Relative fitness score: 0.992 PMID:18622397
- PRM5: null, competitive growth, minimal medium, Relative fitness score: 0.994 PMID:18622397
- PRM6: null, homozygous diploid, competitive growth, YPD, Relative fitness score: 0.962 PMID:15716499; null, competitive growth, minimal medium, Relative fitness score: 0.948 PMID:18622397; null, homozygous diploid, competitive growth, synthetic complete medium (SC) PMID:23103169
- PRM9: null, competitive growth, minimal medium, Relative fitness score: 0.978 PMID:18622397
- PRO1 (glutamate 5-kinase): null, homozygous diploid, competitive growth, YPD, Relative fitness score: 0.864 PMID:15716499; null, homozygous diploid, competitive growth, YPD PMID:23103169; null, homozygous diploid, competitive growth, glycerol medium (YPG) PMID:23103169; 3 more
- PRO2: null, systematic mutation set, synthetic complete medium (SC) PMID:12140549; null, systematic mutation set, synthetic medium (minimal +his/leu/ura medium) PMID:12140549; null, homozygous diploid, competitive growth, synthetic complete medium (SC) PMID:23103169
- PRP11: null, heterozygous diploid, competitive growth, YPD, Relative fitness score: 0.952 PMID:15716499
- PRP18 (mRNA splicing protein PRP18): null, homozygous diploid, competitive growth, YPD, Relative fitness score: 0.94 PMID:15716499
- PRP21: reduction of function, competitive growth, minimal medium, Relative fitness score: 0.994 PMID:18622397
- PRP24: reduction of function, competitive growth, minimal medium, Relative fitness score: 0.993 PMID:18622397
- PRP38: reduction of function, competitive growth, minimal medium, Relative fitness score: 0.923 PMID:18622397
- PRP39: reduction of function, competitive growth, minimal medium, Relative fitness score: 0.998 PMID:18622397
- PRP4: reduction of function, competitive growth, minimal medium, Relative fitness score: 0.989 PMID:18622397
- PRP40 (snoRNA-splicing protein PRP40): reduction of function, competitive growth, minimal medium, Relative fitness score: 0.997 PMID:18622397
- PRP42: reduction of function, competitive growth, minimal medium, Relative fitness score: 0.999 PMID:18622397
- PRP45: reduction of function, competitive growth, minimal medium, Relative fitness score: 0.998 PMID:18622397
- PRP46: reduction of function, competitive growth, minimal medium, Relative fitness score: 0.999 PMID:18622397
- PRR1: null, homozygous diploid, competitive growth, YPD PMID:23103169; null, homozygous diploid, competitive growth, rich medium (YPD) w/6% ethanol (ETH) PMID:23103169; null, homozygous diploid, competitive growth, synthetic oak exudate medium (OAK) PMID:23103169; 1 more
- PRS3: null, homozygous diploid, competitive growth, YPD, Relative fitness score: 0.757 PMID:15716499; null, homozygous diploid, competitive growth, YPD (16 h) PMID:16738548; null, homozygous diploid, competitive growth, YPD PMID:23103169; 4 more
- PRS4: null, systematic mutation set, synthetic medium (synthetic complete - thr medium) PMID:12140549; null, competitive growth, minimal medium, Relative fitness score: 0.963 PMID:18622397; null, homozygous diploid, competitive growth, rich medium (YPD) w/6% ethanol (ETH) PMID:23103169
- PRS5: null, competitive growth, minimal medium, Relative fitness score: 0.986 PMID:18622397; null, homozygous diploid, competitive growth, rich medium (YPD) w/6% ethanol (ETH) PMID:23103169; null, homozygous diploid, competitive growth, synthetic complete medium (SC) PMID:23103169
- PRT1: overexpression, competitive growth, decreased abundance within the barFLEX overexpression collection arrayed after 20 generations of poo PMID:23050238
- PRY1: null, competitive growth, minimal medium, Relative fitness score: 0.989 PMID:18622397
- PRY3: null, competitive growth, minimal medium, Relative fitness score: 0.928 PMID:18622397
- PSA1: reduction of function, competitive growth, minimal medium, Relative fitness score: 0.998 PMID:18622397
- PSD1: null, competitive growth, minimal medium, Relative fitness score: 0.864 PMID:18622397
- PSD2 (phosphatidylserine decarboxylase 2): null, competitive growth, minimal medium, Relative fitness score: 0.977 PMID:18622397; null, homozygous diploid, competitive growth, synthetic oak exudate medium (OAK) PMID:23103169; null, homozygous diploid, competitive growth, conditions that mimic Phase II of a batch fermentation (equi PMID:24040173
- PSF3: reduction of function, competitive growth, minimal medium, Relative fitness score: 0.991 PMID:18622397
- PSG1: null, systematic mutation set, synthetic medium (minimal +his/leu/ura medium) PMID:12140549; null, homozygous diploid, competitive growth, glycerol medium (YPG) PMID:23103169; null, homozygous diploid, competitive growth, synthetic complete medium (SC) PMID:23103169; 1 more
- PSH1: null, homozygous diploid, competitive growth, YPD, Relative fitness score: 0.975 PMID:15716499; null, competitive growth, minimal medium, Relative fitness score: 0.976 PMID:18622397; overexpression, competitive growth, decreased abundance within the barFLEX overexpression collection arrayed after 20 generations of poo PMID:23050238; 3 more
- PSK1 (serine/threonine protein kinase PSK1): overexpression, competitive growth, decreased abundance within the barFLEX overexpression collection arrayed after 20 generations of poo PMID:23050238
- PSK2: null, systematic mutation set, alkaline conditions (pH 8) PMID:12140549; null, competitive growth, minimal medium, Relative fitness score: 0.994 PMID:18622397; null, homozygous diploid, competitive growth, synthetic complete medium (SC) PMID:23103169
- PSO2: null, competitive growth, minimal medium, Relative fitness score: 0.95 PMID:18622397
- PSP1: overexpression, competitive growth, decreased abundance within the barFLEX overexpression collection arrayed after 20 generations of poo PMID:23050238; null, homozygous diploid, competitive growth, glycerol medium (YPG) PMID:23103169; null, homozygous diploid, competitive growth, synthetic complete medium (SC) PMID:23103169; 1 more
- PSP2: null, competitive growth, minimal medium, Relative fitness score: 0.941 PMID:18622397; null, homozygous diploid, competitive growth, glycerol medium (YPG) PMID:23103169; null, homozygous diploid, competitive growth, synthetic complete medium (SC) PMID:23103169; 1 more
- PST2: null, homozygous diploid, competitive growth, glycerol medium (YPG) PMID:23103169
- PSY1: null, competitive growth, minimal medium, Relative fitness score: 0.934 PMID:18622397; null, homozygous diploid, competitive growth, YPD PMID:23103169; null, homozygous diploid, competitive growth, rich medium (YPD) w/6% ethanol (ETH) PMID:23103169; 3 more
- PSY2: null, homozygous diploid, competitive growth, glycerol medium (YPG) PMID:23103169; null, homozygous diploid, competitive growth, synthetic oak exudate medium (OAK) PMID:23103169; null, homozygous diploid, competitive growth, conditions that mimic Phase II of a batch fermentation (equi PMID:24040173
- PSY4: null, homozygous diploid, competitive growth, rich medium (YPD) w/6% ethanol (ETH) PMID:23103169; null, homozygous diploid, competitive growth, synthetic oak exudate medium (OAK) PMID:23103169
- PTA1: reduction of function, competitive growth, minimal medium, Relative fitness score: 0.997 PMID:18622397
- PTC1: null, homozygous diploid, competitive growth, YPD, Relative fitness score: 0.927 PMID:15716499; null, homozygous diploid, competitive growth, YPD (16 h) PMID:16738548; null, competitive growth, minimal medium, Relative fitness score: 0.961 PMID:18622397; 5 more
- PTC2: null, homozygous diploid, competitive growth, synthetic oak exudate medium (OAK) PMID:23103169
- PTC3: null, competitive growth, minimal medium, Relative fitness score: 0.987 PMID:18622397
- PTC4: null, competitive growth, minimal medium, Relative fitness score: 0.996 PMID:18622397; null, homozygous diploid, competitive growth, conditions that mimic Phase II of a batch fermentation (equi PMID:24040173
- PTC6: null, homozygous diploid, competitive growth, rich medium (YPD) w/6% ethanol (ETH) PMID:23103169; null, homozygous diploid, competitive growth, synthetic oak exudate medium (OAK) PMID:23103169
- PTC7: null, competitive growth, minimal medium, Relative fitness score: 0.972 PMID:18622397
- PTH1: null, homozygous diploid, competitive growth, YPD (16 h) PMID:16738548; null, competitive growth, minimal medium, Relative fitness score: 0.952 PMID:18622397; null, homozygous diploid, competitive growth, glycerol medium (YPG) PMID:23103169
- PTH2: null, competitive growth, minimal medium, Relative fitness score: 0.97 PMID:18622397
- PTK1: null, competitive growth, minimal medium, Relative fitness score: 0.982 PMID:18622397; null, homozygous diploid, competitive growth, glycerol medium (YPG) PMID:23103169
- PTK2: null, systematic mutation set, alkaline conditions (pH 8) PMID:12140549; null, homozygous diploid, competitive growth, YPD PMID:23103169; null, homozygous diploid, competitive growth, glycerol medium (YPG) PMID:23103169; 2 more
- PTM1: null, competitive growth, minimal medium, Relative fitness score: 0.966 PMID:18622397; null, homozygous diploid, competitive growth, synthetic complete medium (SC) PMID:23103169; null, homozygous diploid, competitive growth, synthetic oak exudate medium (OAK) PMID:23103169; 1 more
- PTP1: null, competitive growth, minimal medium, Relative fitness score: 0.998 PMID:18622397; null, homozygous diploid, competitive growth, glycerol medium (YPG) PMID:23103169
- PTP2: overexpression, competitive growth, decreased abundance within the barFLEX overexpression collection arrayed after 20 generations of poo PMID:23050238; null, homozygous diploid, competitive growth, synthetic oak exudate medium (OAK) PMID:23103169
- PTP3: null, competitive growth, minimal medium, Relative fitness score: 0.962 PMID:18622397; null, homozygous diploid, competitive growth, glycerol medium (YPG) PMID:23103169; null, homozygous diploid, competitive growth, synthetic complete medium (SC) PMID:23103169
- PTR2: null, homozygous diploid, competitive growth, rich medium (YPD) w/6% ethanol (ETH) PMID:23103169
- PUB1: null, homozygous diploid, competitive growth, YPD (16 h) PMID:16738548; null, competitive growth, minimal medium, Relative fitness score: 0.908 PMID:18622397; null, homozygous diploid, competitive growth, glycerol medium (YPG) PMID:23103169; 3 more
- PUF2: null, competitive growth, minimal medium, Relative fitness score: 0.99 PMID:18622397
- PUF3 (mRNA-binding protein PUF3): null, homozygous diploid, competitive growth, synthetic oak exudate medium (OAK) PMID:23103169
- PUF4: null, competitive growth, minimal medium, Relative fitness score: 0.959 PMID:18622397; null, homozygous diploid, competitive growth, rich medium (YPD) w/6% ethanol (ETH) PMID:23103169; null, homozygous diploid, competitive growth, synthetic complete medium (SC) PMID:23103169; 1 more
